Myocastor coypus: curated Gene Ontology annotations
Source: UniProt-GOA
Evidence codes: EXP inferred from experiment; ISS sequence or structural similarity

all-trans-retinyl-palmitate hydrolase, all-trans-retinol forming activity (molecular function, GO:0047376)
- PNLIP (Pancreatic triacylglycerol lipase): enables, ISS

calcium ion binding (molecular function, GO:0005509)
- PNLIPRP2 (Pancreatic lipase-related protein 2): enables, ISS

galactolipase activity (molecular function, GO:0047714)
- PNLIPRP2: enables, ISS

glycerophospholipase activity (molecular function, GO:0004620)
- PNLIPRP2: enables, ISS

monoacylglycerol lipase activity (molecular function, GO:0047372)
- PNLIPRP2: enables, ISS

triacylglycerol lipase activity (molecular function, GO:0004806)
- PNLIP: enables, ISS
- PNLIPRP2: enables, EXP PMID:8130186; enables, ISS

extracellular region (cellular component, GO:0005576)
- PNLIP: located in, ISS
- PNLIPRP2: located in, ISS

neuron projection (cellular component, GO:0043005)
- PNLIPRP2: located in, ISS

zymogen granule membrane (cellular component, GO:0042589)
- PNLIPRP2: located in, ISS

galactolipid catabolic process (biological process, GO:0019376)
- PNLIPRP2: involved in, ISS

phosphatidylcholine catabolic process (biological process, GO:0034638)
- PNLIPRP2: involved in, ISS

phospholipid catabolic process (biological process, GO:0009395)
- PNLIPRP2: involved in, ISS

phospholipid metabolic process (biological process, GO:0006644)
- PNLIPRP2: involved in, ISS

triglyceride catabolic process (biological process, GO:0019433)
- PNLIPRP2: involved in, ISS
